Set: Chronic polyradiculoneuritis
Species: Homo sapiens
Database: Enrichr library Rare Diseases AutoRIF ARCHS4 Predictions
Set type: genes associated with a disease
Resource: https://amp.pharm.mssm.edu/geneshot/

Genes (200):
ACP5, ADA2, ADGRE2, ADORA2A, ADPRH, AMPD3, AOAH, APOBR, APOL3, ARAP1, ARHGAP31, ARHGEF11, ARHGEF2, ARL8A, ARRB2, BCL3, C1QA, C1QC, C3AR1, C5AR1, CAPG, CCR1, CCR5, CCRL2, CD14,
CD163, CD274, CD4, CD40, CD53, CD68, CD86, CEBPB, CH507-9B2.1, CHMP4B, CMKLR1, CREG1, CSF1R, CTSB, CTSD, CTSH, CTSS, CTSZ, CYBA, CYBB, CYTH1, CYTH4, DHX58, EFHD2, EHD1,
ELF4, EMILIN2, FCER1G, FCGRT, FERMT3, FMNL1, FOLR2, FPR3, FTL, FURIN, GAA, GAK, GAS7, GBP2, GM2A, GMIP, GNAI2, GPR132, GPR84, GPSM3, GRAMD1A, GRINA, GRN, HCK, HCLS1,
HELZ2, HLA-A, HLA-DPB1, HLA-DRB1, HLA-E, ICAM1, IFI30, IFNGR2, IL10RA, IL1RN, IL27, IRF5, IRF7, IRF9, ITGAM, ITGAX, KCNAB2, KLF13, LAMP1, LAP3, LAPTM5, LCP2, LGALS9, LGMN, LILRB1,
LILRB2, LILRB3, LILRB4, LILRB5, LITAF, LSP1, LYN, MAN2B1, MAPKAPK2, METRNL, MGAT1, MMP19, MMP9, MOB3C, MPEG1, MSC, MX2, MYO1G, MYO9B, NCF2, NCKAP1L, NFKB1, NFKB2, NFKBIE, NINJ1,
NOD2, NPL, NUCB1, OGFR, OSCAR, PARP10, PARP12, PFKFB3, PIK3AP1, PIK3R5, PILRA, PIM3, PLAUR, PLCB2, PLEKHM2, PLEKHO1, PLEKHO2, PPM1M, PPP1R18, PRKCD, PSAP, PTK2B, PTPN6, RAB7B, RAPGEF1,
RASSF4, RELB, RHOG, RIN3, RNASE1, RNF19B, RPS6KA1, SBNO2, SH3BP1, SIGLEC1, SIGLEC9, SIRPA, SLAMF7, SLC15A3, SLC2A6, SLC43A2, SOCS1, SOCS3, SPHK1, SPI1, SQOR, SRC, STAB1, STAT5A, STAT6,
STK40, STX11, SUN2, TAP1, TBXAS1, TCIRG1, THEMIS2, TICAM1, TLR2, TMEM127, TNFAIP2, TNFRSF14, TNFRSF1B, TNIP1, TOM1, TPP1, TRAF1, TYMP, TYROBP, UNC93B1, USF2, VAV1, VSIG4, WBP2, ZC3H12A
